Organism: Homo sapiens
Source: Harmonizome dataset CTD Gene-Chemical Interactions
Set type: chemical
Association: gene-chemical associations by manual literature curation
Measurement: association by literature curation

Genes (30):
ABCB11, ABCC1, ABCC2, AHR, AKT1, BCL2L1, CASP3, CYP1A1, CYP1A2, CYP2A6, CYP7A1, EIF2AK3, EIF2S1, GSTA2, HMGCR, HMOX1, IL18, IL1B, MAPK1, MAPK3, NFE2L2, NOS2, NR1I2, PTEN, SLC3A2,
SLC7A11, SLCO1B1, UGT1A1, UGT1A3, UGT2B15

Gene set: Bilirubin
A member of the class of biladienes that is a linear tetrapyrrole, product of heme degradation. It is produced in the reticuloendothelial system by the reduction of biliverdin and transported to the liver as a complex with serum albumin. (Chemical Entities of Biological Interest Ontology, CHEBI_16990)
Link: http://ctdbase.org/detail.go?type=chem&acc=D001663
